Gene set: inflammatory bowel disease
Organism: Homo sapiens
Source: Harmonizome dataset GAD Gene-Disease Associations
Set type: disease
Association: gene-disease associations curated from genetic association studies
Measurement: genetic association by data aggregation from genome-wide association and other genetic association studies
An intestinal disease characterized by inflammation located_in all parts of digestive tract. (Human Disease Ontology, DOID_0050589)

Genes (78):
- BSN (bassoon presynaptic cytomatrix protein)
- MEFV (MEFV innate immunity regulator, pyrin)
- SELE (selectin E)
- IFNG (interferon gamma)
- IL2RB (interleukin 2 receptor subunit beta)
- APC (APC regulator of Wnt signaling pathway)
- MST1R (macrophage stimulating 1 receptor)
- MAGI2 (membrane associated guanylate kinase, WW and PDZ domain containing 2)
- TNF (tumor necrosis factor)
- MLH1 (mutL homolog 1)
- HLA-DQA1 (major histocompatibility complex, class II, DQ alpha 1)
- SLC22A4 (solute carrier family 22 member 4)
- NOD1 (nucleotide binding oligomerization domain containing 1)
- NPSR1 (neuropeptide S receptor 1)
- TGFB1 (transforming growth factor beta 1)
- HLA-DRB1 (major histocompatibility complex, class II, DR beta 1)
- IL17F (interleukin 17F)
- DCC (DCC netrin 1 receptor)
- VDR (vitamin D receptor)
- IRGM (immunity related GTPase M)
- FAAH (fatty acid amide hydrolase)
- PPARG (peroxisome proliferator activated receptor gamma)
- ITGAL (integrin subunit alpha L)
- CTLA4 (cytotoxic T-lymphocyte associated protein 4)
- IFNGR1 (interferon gamma receptor 1)
- AOX1 (aldehyde oxidase 1)
- TNFRSF6B (TNF receptor superfamily member 6b)
- IL1R1 (interleukin 1 receptor type 1)
- MST1 (macrophage stimulating 1)
- TNFSF15 (TNF superfamily member 15)
- IL4R (interleukin 4 receptor)
- IL2 (interleukin 2)
- SLC15A1 (solute carrier family 15 member 1)
- TNFRSF1B (TNF receptor superfamily member 1B)
- IL1B (interleukin 1 beta)
- LMAN1 (lectin, mannose binding 1)
- CLEC7A (C-type lectin domain containing 7A)
- XDH (xanthine dehydrogenase)
- ITGB7 (integrin subunit beta 7)
- REEP6 (receptor accessory protein 6)
- NOD2 (nucleotide binding oligomerization domain containing 2)
- IL5 (interleukin 5)
- IBD5 (inflammatory bowel disease 5)
- CYP2D6 (cytochrome P450 family 2 subfamily D member 6 (gene/pseudogene))
- FLG (filaggrin)
- IL10 (interleukin 10)
- PECAM1 (platelet and endothelial cell adhesion molecule 1)
- HLA-DQB1 (major histocompatibility complex, class II, DQ beta 1)
- TF (transferrin)
- IL1RN (interleukin 1 receptor antagonist)
- IL23R (interleukin 23 receptor)
- DLG5 (discs large MAGUK scaffold protein 5)
- ICAM1 (intercellular adhesion molecule 1)
- DEFA5 (defensin alpha 5)
- HPRT1 (hypoxanthine phosphoribosyltransferase 1)
- ITPA (inosine triphosphatase)
- TPMT (thiopurine S-methyltransferase)
- MOCOS (molybdenum cofactor sulfurase)
- PSMG1 (proteasome assembly chaperone 1)
- ATG16L1 (autophagy related 16 like 1)
- OCTN3 (organic cation transporter 3)
- MEP1A (meprin A subunit alpha)
- NR1I2 (nuclear receptor subfamily 1 group I member 2)
- TNFRSF1A (TNF receptor superfamily member 1A)
- CCR5 (C-C motif chemokine receptor 5)
- HMOX1 (heme oxygenase 1)
- IL2RA (interleukin 2 receptor subunit alpha)
- TLR4 (toll like receptor 4)
- SLC22A5 (solute carrier family 22 member 5)
- KRAS (KRas proto-oncogene, GTPase)
- SELL (selectin L)
- IL27 (interleukin 27)
- CD14 (CD14 molecule)
- SLC11A1 (solute carrier family 11 member 1)
- TP53 (tumor protein p53)
- F2 (coagulation factor II, thrombin)
- ABCB1 (ATP binding cassette subfamily B member 1)
- PTGS2 (prostaglandin-endoperoxide synthase 2)
